# Enilconazole

Organism: Homo sapiens
Source: Enrichr library MAGMA Drugs and Diseases
Set type: genes mapped to variants associated with a trait
Resource: https://github.com/nybell/drugsets/tree/main/DATA/GENESETS

Genes (12):
- AR (androgen receptor)
- CYP19A1 (cytochrome P450 family 19 subfamily A member 1)
- CYP1A2 (cytochrome P450 family 1 subfamily A member 2)
- CYP2B6 (cytochrome P450 family 2 subfamily B member 6)
- CYP2C9 (cytochrome P450 family 2 subfamily C member 9)
- CYP2J2 (cytochrome P450 family 2 subfamily J member 2)
- CYP3A4 (cytochrome P450 family 3 subfamily A member 4)
- CYP3A5 (cytochrome P450 family 3 subfamily A member 5)
- NR1I2 (nuclear receptor subfamily 1 group I member 2)
- PPARA (peroxisome proliferator activated receptor alpha)
- PTGER2 (prostaglandin E receptor 2)
- TARDBP (TAR DNA binding protein)
